microRNA set: CDH5
Species: Homo sapiens
Database: miEAA, NPInter mature

microRNAs (48):
- hsa-miR-331-3p
- hsa-miR-4253
- hsa-miR-767-3p
- hsa-miR-624-3p
- hsa-miR-182-3p
- hsa-miR-2278
- hsa-miR-125a-3p
- hsa-miR-324-3p
- hsa-miR-139-3p
- hsa-miR-23a-3p
- hsa-miR-4275
- hsa-miR-770-5p
- hsa-miR-935
- hsa-miR-548s
- hsa-miR-600
- hsa-miR-502-3p
- hsa-miR-3187-3p
- hsa-miR-219a-2-3p
- hsa-miR-582-3p
- hsa-miR-484
- hsa-miR-3137
- hsa-miR-3154
- hsa-miR-1283
- hsa-miR-192-3p
- hsa-miR-187-3p
- hsa-miR-202-3p
- hsa-miR-4319
- hsa-miR-27b-3p
- hsa-miR-101-3p
- hsa-miR-3121-3p
- hsa-miR-20b-3p
- hsa-miR-568
- hsa-miR-501-3p
- hsa-miR-154-3p
- hsa-miR-561-3p
- hsa-miR-4305
- hsa-miR-144-3p
- hsa-miR-493-3p
- hsa-miR-23b-3p
- hsa-miR-27a-3p
- hsa-miR-670-3p
- hsa-miR-1183
- hsa-miR-125b-1-3p
- hsa-miR-588
- hsa-miR-3143
- hsa-miR-3163
- hsa-miR-22-3p
- hsa-miR-1913
